# regulation of oxidative stress-induced intrinsic apoptotic signaling pathway

Organism: Canis lupus familiaris
Source: Gene Ontology annotations
Aspect: biological process
Evidence codes: IEA electronic annotation

Any process that modulates the frequency, rate or extent of an oxidative stress-induced intrinsic apoptotic signaling pathway.

Genes annotated directly (1):
- P4HB (prolyl 4-hydroxylase subunit beta): involved in, IEA

Further genes annotated to more specific terms (15):
NME5 FZD1 HSF4 FBXW7 PRKN BAG5 PINK1 MCL1 CTNNB1 NFE2L2 ATF4 HIF1A WNT1 MAPK7 SOD2

Identifier: GO:1902175
Synonyms: regulation of intrinsic apoptotic signaling pathway in response to oxidative stress
Parent terms: is a regulation of intrinsic apoptotic signaling pathway
Regulates: regulates intrinsic apoptotic signaling pathway in response to oxidative stress
Child terms with annotated genes: negative regulation of oxidative stress-induced intrinsic apoptotic signaling pathway (13); positive regulation of oxidative stress-induced intrinsic apoptotic signaling pathway (2); regulation of oxidative stress-induced neuron intrinsic apoptotic signaling pathway (9); regulation of intrinsic apoptotic signaling pathway in response to hydrogen peroxide (1)
